Organism: Rattus norvegicus
Source: Gene Ontology annotations
Aspect: biological process
Evidence codes: ISO sequence orthology; ISS sequence or structural similarity

Genes annotated directly (3):
- Stat3 (signal transducer and activator of transcription 3): acts upstream of or within, ISO | involved in, ISS
- Ppp2r3a (protein phosphatase 2, regulatory subunit B'', alpha): involved in, ISO
- Agtpbp1 (ATP/GTP binding carboxypeptidase 1): involved in, ISO

Further genes annotated to more specific terms (62):
- Tulp1 (TUB like protein 1)
- Rorb (RAR-related orphan receptor B)
- Mir124-1 (microRNA 124-1)
- Sox9 (SRY-box transcription factor 9)
- Sox8 (SRY-box transcription factor 8)
- Dscam (DS cell adhesion molecule)
- Ndp (norrin cystine knot growth factor NDP)
- Rom1 (retinal outer segment membrane protein 1)
- Rp1 (RP1, axonemal microtubule associated)
- Ihh (Indian hedgehog signaling molecule)
- Rpgr (retinitis pigmentosa GTPase regulator)
- Alms1 (ALMS1, centrosome and basal body associated protein)
- Dio3 (iodothyronine deiodinase 3)
- Prdm1 (PR/SET domain 1)
- Mir182 (microRNA 182)
- Ttc8 (tetratricopeptide repeat domain 8)
- Otx2 (orthodenticle homeobox 2)
- Sdk2 (sidekick cell adhesion molecule 2)
- Prom1 (prominin 1)
- Hcn1 (hyperpolarization-activated cyclic nucleotide-gated potassium channel 1)
- Dzank1 (double zinc ribbon and ankyrin repeat domains 1)
- Crb1 (crumbs cell polarity complex component 1)
- Fscn2 (fascin actin-bundling protein 2, retinal)
- Thy1 (Thy-1 cell surface antigen)
- Rbp3 (retinol binding protein 3)
- Cnga3 (cyclic nucleotide gated channel subunit alpha 3)
- Rdh13 (retinol dehydrogenase 13)
- Pax6 (paired box 6)
- Slc4a7 (solute carrier family 4 member 7)
- Psen1 (presenilin 1)
- Naglu (N-acetyl-alpha-glucosaminidase)
- Casz1 (castor zinc finger 1)
- Mir183 (microRNA 183)
- Ptn (pleiotrophin)
- Olfm3 (olfactomedin 3)
- Gngt1 (G protein subunit gamma transducin 1)
- Trpm1 (transient receptor potential cation channel, subfamily M, member 1)
- Bhlhe23 (basic helix-loop-helix family, member e23)
- Ccdc66 (coiled-coil domain containing 66)
- Bbs10 (Bardet-Biedl syndrome 10)
- Nr2e3 (nuclear receptor subfamily 2, group E, member 3)
- Samd7 (sterile alpha motif domain containing 7)
- Pde6c (phosphodiesterase 6C)
- Gnat2 (G protein subunit alpha transducin 2)
- Th (tyrosine hydroxylase)
- Bbs4 (Bardet-Biedl syndrome 4)
- Mfrp (membrane frizzled-related protein)
- Mir124-3 (microRNA 124-3)
- Prkci (protein kinase C, iota)
- Crb2 (crumbs cell polarity complex component 2)
- Nrl (neural retina leucine zipper)
- Mir124-2 (microRNA 124-2)
- Vegfa (vascular endothelial growth factor A)
- Ahi1 (Abelson helper integration site 1)
- Rpgrip1 (RPGR interacting protein 1)
- Samd11 (sterile alpha motif domain containing 11)
- Pdgfb (platelet derived growth factor subunit B)
- Cfh (complement factor H)
- Ntrk2 (neurotrophic receptor tyrosine kinase 2)
- Mir96 (microRNA 96)
- Gnat1 (G protein subunit alpha transducin 1)
- Cabp4 (calcium binding protein 4)

GO term: eye photoreceptor cell differentiation
The process in which a relatively unspecialized cell acquires the specialized features of a photoreceptor cell, as found in the eye, the primary visual organ of most organisms.
Identifier: GO:0001754
Parent terms: is a photoreceptor cell differentiation; part of eye morphogenesis
Child terms with annotated genes: eye photoreceptor cell development (48); eye photoreceptor cell fate commitment (3); camera-type eye photoreceptor cell differentiation (42)
